Disease: congenital leptin deficiency
Species: Drosophila melanogaster
Database: Alliance of Genome Resources disease annotations
Description: A syndrome characterized by severe early-onset obesity, hyperphagia, hypogonadotropic hypogonadism, and neuroendocrine and metabolic dysfunction that has material basis in homozygous or compound heterozygous mutation in LEP on chromosome 7q32.1.
Identifier: DOID:0111334
Synonyms: LEPD; leptin deficiency; leptin deficiency or dysfunction; leptin dysfunction; nonsyndromic morbid obesity 1; obesity due to congenital leptin deficiency
Parent terms: is a autosomal recessive disease; is a physical disorder; is a morbid obesity; is a syndrome; is a inherited metabolic disorder

Associated genes (2):
- upd1 (unpaired 1): implicated, CEA (P{TRiP.JF03149}unspecified) PMID:28076762
- upd2 (unpaired 2): implicated, CEA (P{TRiP.HMS00948}unspecified) PMID:28076762
